Organism: Homo sapiens
Source: Human Phenotype Ontology gene annotations

Genes with this phenotype in their diseases (6):
- DCLRE1C (DNA cross-link repair 1C): Omenn syndrome (OMIM:603554, 2/2)
- ISG15 (ISG15 ubiquitin like modifier): Mendelian susceptibility to mycobacterial diseases due to complete ISG15 deficiency (OMIM:616126, 1/3)
- PLCG1 (phospholipase C gamma 1): immune dysregulation, autoimmunity, and autoinflammation (OMIM:620514, 1/1)
- RAG1 (recombination activating 1): Omenn syndrome (OMIM:603554, 2/2)
- RAG2 (recombination activating 2): Omenn syndrome (OMIM:603554, 2/2)
- TRAF3 (TNF receptor associated factor 3): immunodeficiency 132B (OMIM:621096, 1/1)

Phenotype: Inguinal lymphadenopathy
Enlarged lymph node located in the inguinal region (groin).
Identifier: HP:0034751
Parent terms: is a Lymphadenopathy
